# GO0014067 negative regulation of phosphatidylinositol 3 kinase cascade

Organism: Homo sapiens
Source: miEAA, miRWalk GO mature

microRNAs (52):
- hsa-miR-877-3p
- hsa-mir-106a
- hsa-miR-221-3p
- hsa-miR-193b-3p
- hsa-miR-125b-5p
- hsa-miR-519d-3p
- hsa-miR-519c-3p
- hsa-miR-30a-5p
- hsa-miR-222-3p
- hsa-miR-23a-3p
- hsa-miR-155-5p
- hsa-miR-423-5p
- hsa-miR-217-5p
- hsa-mir-106b
- hsa-miR-16-5p
- hsa-miR-124-3p
- hsa-miR-107
- hsa-miR-141-3p
- hsa-miR-20a-5p
- hsa-miR-106b-5p
- hsa-miR-130a-3p
- hsa-miR-18a-5p
- hsa-miR-519a-3p
- hsa-miR-135b-5p
- hsa-miR-30e-3p
- hsa-miR-30b-5p
- hsa-miR-29a-3p
- hsa-miR-375-3p
- hsa-miR-335-5p
- hsa-miR-103a-3p
- hsa-miR-23b-3p
- hsa-miR-181b-5p
- hsa-miR-214-3p
- hsa-miR-145-5p
- hsa-miR-494-3p
- hsa-miR-144-3p
- hsa-miR-216a-5p
- hsa-miR-137-3p
- hsa-miR-22-3p
- hsa-miR-128-3p
- hsa-miR-19a-3p
- hsa-miR-21-5p
- hsa-miR-93-5p
- hsa-miR-29b-3p
- hsa-miR-17-5p
- hsa-miR-296-3p
- hsa-miR-25-3p
- hsa-miR-26a-5p
- hsa-miR-744-5p
- hsa-miR-19b-3p
- hsa-miR-10b-5p
- hsa-let-7b-5p
